hypothalamus
Homo sapiens, Harmonizome dataset GeneRIF Biological Term Annotations

The ventral part of the diencephalon that forms the floor and part of the lateral wall of the third ventricle. Anatomically, it includes the preoptic area, optic tract, optic chiasm, mammillary bodies, tuber cinereum, infundibulum, and neurohypophysis, but for physiological purposes the neurohypophysis is considered a distinct structure. The hypothalamus may be divided into five regions or areas (area hypothalamica rostralis, area hypothalamica dorsalis, area hypothalamica intermedia, area hypothalamica lateralis and area hypothalamica posterior) or into three longitudinal zones (periventricular zone, medial zone, and lateral zone). The hypothalamic nuclei constitute that part of the corticodiencephalic mechanism that activates, controls and integrates the peripheral autonomic mechanisms, endocrine activity, and many somatic functions, e.g., a general regulation of water balance, body temperature, sleep, and food intake, and the development of secondary sex characteristics. The hypothalamus secretes vasopressin and oxytocin, which are stored in the pituitary, as well as many releasing factors (hypophysiotropic hormones), by means of which it exerts control over functions of the adenohypophysis. (BRENDA Tissue and Enzyme Source Ontology, BTO_0000614)

Set type: biological term
Association: gene-biological term associations from literature-supported statements describing functions of genes
Measurement: association by literature curation

Genes (63):
- ACVR2A (activin A receptor type 2A)
- ACVR2B (activin A receptor type 2B)
- AGTR1 (angiotensin II receptor type 1)
- AR (androgen receptor)
- ASIP (agouti signaling protein)
- BDNF (brain derived neurotrophic factor)
- CAMKK2 (calcium/calmodulin dependent protein kinase kinase 2)
- CRH (corticotropin releasing hormone)
- CTSC (cathepsin C)
- CYP19A1 (cytochrome P450 family 19 subfamily A member 1)
- DNMT3B (DNA methyltransferase 3 beta)
- DPP4 (dipeptidyl peptidase 4)
- ESR1 (estrogen receptor 1)
- ESR2 (estrogen receptor 2)
- FSHB (follicle stimulating hormone subunit beta)
- GCK (glucokinase)
- GH1 (growth hormone 1)
- GHRH (growth hormone releasing hormone)
- GPER1 (G protein-coupled estrogen receptor 1)
- GPR50 (G protein-coupled receptor 50)
- GRM1 (glutamate metabotropic receptor 1)
- GRP (gastrin releasing peptide)
- HCRT (hypocretin neuropeptide precursor)
- HMBOX1 (homeobox containing 1)
- IL6R (interleukin 6 receptor)
- INHBA (inhibin subunit beta A)
- KISS1 (KiSS-1 metastasis suppressor)
- KISS1R (KISS1 receptor)
- LEP (leptin)
- LEPR (leptin receptor)
- LHB (luteinizing hormone subunit beta)
- LHX2 (LIM homeobox 2)
- LINC00163 (long independently transcribed non-coding RNA 163)
- MC4R (melanocortin 4 receptor)
- MRAP2 (melanocortin 2 receptor accessory protein 2)
- NKX2-1 (NK2 homeobox 1)
- NPFFR1 (neuropeptide FF receptor 1)
- NPVF (neuropeptide VF precursor)
- NPY (neuropeptide Y)
- NRDC (nardilysin convertase)
- OXT (oxytocin/neurophysin I prepropeptide)
- OXTR (oxytocin receptor)
- PDYN (prodynorphin)
- PMCH (pro-melanin concentrating hormone)
- POMC (proopiomelanocortin)
- PRKAA2 (protein kinase AMP-activated catalytic subunit alpha 2)
- PRKAB1 (protein kinase AMP-activated non-catalytic subunit beta 1)
- QRFP (pyroglutamylated RFamide peptide)
- SF1 (splicing factor 1)
- SHH (sonic hedgehog signaling molecule)
- SIRT1 (sirtuin 1)
- SLC16A10 (solute carrier family 16 member 10)
- SLC2A2 (solute carrier family 2 member 2)
- SLC6A4 (solute carrier family 6 member 4)
- SLCO1C1 (solute carrier organic anion transporter family member 1C1)
- SOD1 (superoxide dismutase 1)
- STAT3 (signal transducer and activator of transcription 3)
- TAC3 (tachykinin precursor 3)
- TGFB2 (transforming growth factor beta 2)
- TMEM18 (transmembrane protein 18)
- TRH (thyrotropin releasing hormone)
- TRPV1 (transient receptor potential cation channel subfamily V member 1)
- WDR6 (WD repeat domain 6)
